RNF4 (Homo sapiens): relations recorded in curated interaction databases (part 2 of 2)

RNF4 interacts with NTAQ1 (IntAct/BioGRID) [PMID 32296183]; NUFIP2 (BioGRID) [PMID 29180619]; NUP107 (BioGRID) [PMID 29180619]; NUP155 (BioGRID) [PMID 29180619]; NUP160 (BioGRID) [PMID 29180619]; NUP188 (BioGRID) [PMID 29180619]; NUP205 (BioGRID) [PMID 29180619]; NUP210 (BioGRID) [PMID 29180619]; NUP43 (BioGRID) [PMID 29180619]; NUP85 (BioGRID) [PMID 29180619]; NUP93 (BioGRID) [PMID 29180619]; NUS1 (BioGRID) [PMID 29180619]; NVL (IntAct/BioGRID) [PMID 32296183]; OCLN (BioGRID) [PMID 29180619]; OMA1 (BioGRID) [PMID 29180619]; ONECUT1 (BioGRID) [PMID 29180619]; ONECUT2 (BioGRID) [PMID 29180619]; ORC2 (BioGRID) [PMID 29180619]; ORC3 (BioGRID) [PMID 29180619]; ORC5 (BioGRID) [PMID 29180619]; OSBPL8 (BioGRID) [PMID 29180619]; OTX1 (BioGRID) [PMID 29180619]; OXA1L (BioGRID) [PMID 29180619]; P4HA2 (BioGRID) [PMID 29180619]; P4HB (BioGRID) [PMID 29180619].
RNF4 interacts with P4HTM (BioGRID) [PMID 29180619]; PAFAH1B1 (BioGRID) [PMID 29180619]; PAFAH1B3 (BioGRID) [PMID 29180619]; PAICS (IntAct/BioGRID) [PMID 32296183]; PARL (BioGRID) [PMID 29180619]; PARP1 (IntAct/BioGRID) [PMID 19779455, 29180619, 35013556]; PARVA (BioGRID) [PMID 29180619]; PATZ1 (BIND/BioGRID/HPRD) [PMID 10713105, 11719514]; PBRM1 (BioGRID) [PMID 29180619]; PBXIP1 (BioGRID) [PMID 29180619]; PCBP3 (IntAct/BioGRID) [PMID 32296183]; PCDHB5 (BioGRID) [PMID 29180619]; PCID2 (BioGRID) [PMID 29180619]; PCLAF (BioGRID) [PMID 29180619]; PDGFRB (BioGRID) [PMID 29180619]; PDIA3 (BioGRID) [PMID 29180619]; PDIA4 (BioGRID) [PMID 29180619]; PDIA6 (BioGRID) [PMID 29180619]; PDLIM7 (BioGRID) [PMID 29180619]; PDS5A (BioGRID) [PMID 29180619]; PDS5B (BioGRID) [PMID 29180619]; PEDS1 (BioGRID) [PMID 29180619]; PELP1 (BioGRID) [PMID 29180619]; PES1 (BioGRID) [PMID 29180619]; PEX11B (BioGRID) [PMID 29180619].
RNF4 interacts with PEX12 (BioGRID) [PMID 29180619]; PEX13 (BioGRID) [PMID 29180619]; PEX16 (BioGRID) [PMID 29180619]; PEX26 (BioGRID) [PMID 29180619]; PGR (BioGRID) [PMID 9710597]; PGRMC1 (BioGRID) [PMID 29180619]; PGRMC2 (BioGRID) [PMID 29180619]; PHB1 (BioGRID) [PMID 29180619]; PHB2 (BioGRID) [PMID 29180619]; PHC1 (IntAct/BioGRID) [PMID 32296183]; PHF3 (BioGRID) [PMID 29180619]; PHF6 (BioGRID) [PMID 29180619]; PHLDA1 (BioGRID) [PMID 29180619]; PIAS1 (BioGRID) [PMID 29180619]; PIAS2 (BioGRID) [PMID 29180619]; PIAS3 (BioGRID) [PMID 29180619]; PIAS4 (BioGRID) [PMID 29180619]; PIGK (BioGRID) [PMID 29180619]; PIGS (BioGRID) [PMID 29180619]; PIGT (BioGRID) [PMID 29180619]; PIP (BioGRID) [PMID 29180619]; PKM (BioGRID) [PMID 29180619]; PKMYT1 (BioGRID) [PMID 29180619]; PLEC (BioGRID) [PMID 29180619]; PLGRKT (BioGRID) [PMID 29180619].
RNF4 interacts with PLK2 (BioGRID) [PMID 29180619]; PLOD1 (BioGRID) [PMID 29180619]; PLP2 (BioGRID) [PMID 29180619]; PLRG1 (BioGRID) [PMID 29180619]; PLSCR1 (BioGRID) [PMID 29180619]; PLXNB2 (BioGRID) [PMID 29180619]; PML (BioGRID) [PMID 15707587, 18408734, 18708055, 19380586, 21252943, 22388745 and 4 more]; PNN (BioGRID) [PMID 29180619]; PODXL (BioGRID) [PMID 29180619]; PODXL2 (BioGRID) [PMID 29180619]; POF1B (BioGRID) [PMID 32521226]; POGZ (BioGRID) [PMID 29180619]; POR (BioGRID) [PMID 29180619]; POU3F3 (BioGRID) [PMID 29180619]; PPIA (BioGRID) [PMID 29180619]; PPP1R10 (BioGRID) [PMID 29180619]; PPP1R8 (BioGRID) [PMID 29180619]; PPP2R5C (BioGRID) [PMID 29180619]; PPP2R5D (BioGRID) [PMID 29180619]; PPP2R5E (BioGRID) [PMID 29180619]; PPP4R3B (BioGRID) [PMID 29180619]; PPP6R3 (BioGRID) [PMID 29180619]; PRAF2 (BioGRID) [PMID 29180619]; PRAME (BioGRID) [PMID 29180619]; PREB (BioGRID) [PMID 29180619].
RNF4 interacts with PRICKLE3 (BioGRID) [PMID 29180619]; PRKDC (BioGRID) [PMID 29180619, 32521226]; PRMT5 (BioGRID) [PMID 35622143]; PRNP (BioGRID) [PMID 29180619]; PROCR (BioGRID) [PMID 29180619]; PROP1 (IntAct/BioGRID) [PMID 32296183]; PRP4K (BioGRID) [PMID 29180619]; PRPF38B (BioGRID) [PMID 29180619]; PRPF40A (BioGRID) [PMID 29180619]; PRPF8 (BioGRID) [PMID 29180619]; PRR20A (BioGRID) [PMID 32296183]; PRR20B (BioGRID) [PMID 32296183]; PRR20C (BioGRID) [PMID 32296183]; PRR20D (IntAct/BioGRID) [PMID 32296183]; PRR20E (BioGRID) [PMID 32296183]; PSIP1 (BioGRID) [PMID 29180619]; PSMA2 (BioGRID) [PMID 29180619]; PSMA5 (BioGRID) [PMID 29180619]; PSMC5 (BioGRID) [PMID 29180619]; PSMD1 (BioGRID) [PMID 29180619]; PSMD2 (BioGRID) [PMID 29180619]; PSMD3 (BioGRID) [PMID 29180619]; PSMD4 (BioGRID) [PMID 29180619]; PSMD6 (BioGRID) [PMID 29180619]; PTBP1 (BioGRID) [PMID 29180619].
RNF4 interacts with PTDSS1 (BioGRID) [PMID 29180619]; PTGFRN (BioGRID) [PMID 29180619]; PTK7 (BioGRID) [PMID 29180619]; PTPRF (BioGRID) [PMID 29180619]; PTPRK (BioGRID) [PMID 29180619]; PTRH2 (BioGRID) [PMID 29180619]; PTRHD1 (BioGRID) [PMID 29180619]; PVR (BioGRID) [PMID 29180619]; PWP2 (BioGRID) [PMID 29180619]; PXMP2 (BioGRID) [PMID 29180619]; QARS1 (BioGRID) [PMID 29180619]; QPCTL (BioGRID) [PMID 29180619]; QSOX2 (BioGRID) [PMID 29180619]; RAB10 (BioGRID) [PMID 29180619]; RAB11B (BioGRID) [PMID 29180619]; RAB11FIP5 (BioGRID) [PMID 29180619]; RAB14 (BioGRID) [PMID 29180619]; RAB18 (BioGRID) [PMID 29180619]; RAB1A (BioGRID) [PMID 29180619]; RAB21 (BioGRID) [PMID 29180619]; RAB27A (BioGRID) [PMID 29180619]; RAB2A (BioGRID) [PMID 29180619]; RAB34 (BioGRID) [PMID 29180619]; RAB35 (BioGRID) [PMID 29180619]; RAB5B (BioGRID) [PMID 29180619].
RNF4 interacts with RAB5C (BioGRID) [PMID 29180619]; RAB7A (BioGRID) [PMID 29180619]; RAB8A (BioGRID) [PMID 29180619]; RAB8B (BioGRID) [PMID 29180619]; RABGGTB (BioGRID) [PMID 29180619]; RAD18 (BioGRID) [PMID 29180619]; RALY (BioGRID) [PMID 32521226]; RAN (BioGRID) [PMID 32521226]; RANBP2 (BioGRID) [PMID 29180619]; RANGAP1 (BioGRID) [PMID 29180619]; RARA (BioGRID) [PMID 29180619]; RARS1 (BioGRID) [PMID 29180619]; RB1 (BioGRID) [PMID 29180619]; RBAK (BioGRID) [PMID 29180619]; RBBP6 (BioGRID) [PMID 29180619]; RBBP7 (BioGRID) [PMID 29180619]; RBBP8 (BioGRID) [PMID 33723063]; RBM15B (BioGRID) [PMID 29180619]; RBM25 (BioGRID) [PMID 32521226]; RBM27 (BioGRID) [PMID 29180619]; RBM33 (BioGRID) [PMID 29180619]; RBM7 (BioGRID) [PMID 29180619]; RCN3 (BioGRID) [PMID 29180619]; RDH11 (BioGRID) [PMID 29180619]; REEP4 (BioGRID) [PMID 29180619].
RNF4 interacts with REEP5 (BioGRID) [PMID 29180619]; REEP6 (BioGRID) [PMID 29180619]; REPIN1 (BioGRID) [PMID 29180619]; RER1 (BioGRID) [PMID 29180619]; RERE (BioGRID) [PMID 29180619]; RETREG3 (BioGRID) [PMID 29180619]; REXO4 (BioGRID) [PMID 33961781]; RFX1 (BioGRID) [PMID 29180619]; RHBDD1 (BioGRID) [PMID 29180619]; RHBDD2 (BioGRID) [PMID 29180619]; RHOG (BioGRID) [PMID 29180619]; RHOXF2 (IntAct/BioGRID) [PMID 32296183]; RIF1 (BioGRID) [PMID 29180619]; RIGI (BioGRID) [PMID 32513696]; RINT1 (BioGRID) [PMID 29180619]; RLF (BioGRID) [PMID 29180619]; RMND1 (BioGRID) [PMID 29180619]; RNF111 (BioGRID) [PMID 29180619]; RNF149 (BioGRID) [PMID 29180619]; RNF168 (BioGRID) [PMID 29180619]; RNF169 (IntAct) [PMID 21252943]; RNF185 (BioGRID) [PMID 29180619]; RNF216 (BioGRID) [PMID 29180619]; RNPS1 (BioGRID) [PMID 29180619]; RPA1 (BioGRID) [PMID 22661229].
RNF4 interacts with RPL10 (BioGRID) [PMID 29180619]; RPL10A (BioGRID) [PMID 29180619]; RPL13 (BioGRID) [PMID 29180619]; RPL14 (BioGRID) [PMID 29180619]; RPL15 (BioGRID) [PMID 29180619]; RPL17 (BioGRID) [PMID 29180619]; RPL18 (BioGRID) [PMID 29180619]; RPL18A (BioGRID) [PMID 29180619]; RPL19 (BioGRID) [PMID 29180619]; RPL21 (BioGRID) [PMID 29180619]; RPL23A (BioGRID) [PMID 29180619]; RPL27 (BioGRID) [PMID 29180619]; RPL27A (BioGRID) [PMID 29180619]; RPL29 (BioGRID) [PMID 29180619]; RPL3 (BioGRID) [PMID 29180619]; RPL31 (BioGRID) [PMID 29180619]; RPL32 (BioGRID) [PMID 29180619]; RPL35 (BioGRID) [PMID 29180619]; RPL36 (BioGRID) [PMID 29180619]; RPL4 (BioGRID) [PMID 29180619]; RPL5 (BioGRID) [PMID 29180619]; RPL7A (BioGRID) [PMID 29180619]; RPL8 (BioGRID) [PMID 29180619]; RPLP2 (BioGRID) [PMID 29180619]; RPN1 (BioGRID) [PMID 29180619].
RNF4 interacts with RPN2 (BioGRID) [PMID 29180619]; RPS10 (BioGRID) [PMID 29180619]; RPS18 (BioGRID) [PMID 29180619]; RPS23 (BioGRID) [PMID 29180619]; RPS24 (BioGRID) [PMID 29180619]; RPS3 (BioGRID) [PMID 29180619]; RPS6 (BioGRID) [PMID 29180619]; RPS7 (BioGRID) [PMID 29180619]; RPS8 (BioGRID) [PMID 29180619]; RPTOR (BioGRID) [PMID 29180619]; RRM2B (BioGRID) [PMID 33961781]; RRN3 (BioGRID) [PMID 29180619]; RRP1 (BioGRID) [PMID 29180619]; RRP12 (BioGRID) [PMID 29180619]; RRP1B (BioGRID) [PMID 29180619]; RSBN1 (BioGRID) [PMID 29180619]; RSF1 (BioGRID) [PMID 29180619]; RSPRY1 (BioGRID) [PMID 29180619]; RTN3 (BioGRID) [PMID 29180619]; RTN4 (BioGRID) [PMID 29180619]; RUNX1T1 (IntAct/BioGRID) [PMID 32296183]; RUSF1 (BioGRID) [PMID 29180619]; S100A9 (BioGRID) [PMID 29180619, 32521226]; SACM1L (BioGRID) [PMID 29180619]; SAFB (BioGRID) [PMID 29180619, 32521226].
RNF4 interacts with SAFB2 (BioGRID) [PMID 29180619]; SARAF (BioGRID) [PMID 29180619]; SART1 (BioGRID) [PMID 21252943, 29180619]; SBSN (BioGRID) [PMID 29180619]; SCAMP1 (BioGRID) [PMID 29180619]; SCAMP2 (BioGRID) [PMID 29180619]; SCAMP3 (BioGRID) [PMID 29180619]; SCARB1 (BioGRID) [PMID 29180619]; SCARB2 (BioGRID) [PMID 29180619]; SCCPDH (BioGRID) [PMID 29180619]; SCD (BioGRID) [PMID 29180619]; SCD5 (BioGRID) [PMID 29180619]; SCML2 (IntAct/BioGRID) [PMID 32296183]; SDAD1 (BioGRID) [PMID 29180619]; SDF2 (BioGRID) [PMID 29180619]; SDF2L1 (BioGRID) [PMID 29180619]; SEC11A (BioGRID) [PMID 29180619]; SEC22A (BioGRID) [PMID 29180619]; SEC22B (BioGRID) [PMID 29180619]; SEC61A1 (BioGRID) [PMID 29180619]; SEC61B (BioGRID) [PMID 29180619]; SEC62 (BioGRID) [PMID 29180619]; SEC63 (BioGRID) [PMID 29180619]; SEL1L (BioGRID) [PMID 29180619]; SELENOS (BioGRID) [PMID 29180619].
RNF4 interacts with SENP1 (BioGRID) [PMID 29180619]; SEPTIN3 (IntAct/BioGRID) [PMID 32296183]; SERPINB3 (BioGRID) [PMID 32521226]; SERPINH1 (BioGRID) [PMID 29180619]; SETDB1 (BioGRID) [PMID 33961781]; SF1 (BioGRID) [PMID 29180619]; SF3A2 (BioGRID) [PMID 29180619]; SF3B1 (BioGRID) [PMID 29180619]; SF3B2 (BioGRID) [PMID 32521226]; SF3B4 (BioGRID) [PMID 29180619]; SFPQ (BioGRID) [PMID 29180619]; SGPL1 (BioGRID) [PMID 29180619]; SHANK1 (BioGRID) [PMID 29180619]; SIGMAR1 (BioGRID) [PMID 29180619]; SIN3A (BioGRID) [PMID 29180619]; SIRPA (BioGRID) [PMID 29180619]; SKIL (BIND/IntAct/BioGRID) [PMID 15231748]; SLC12A2 (BioGRID) [PMID 29180619]; SLC16A1 (BioGRID) [PMID 29180619]; SLC1A4 (BioGRID) [PMID 29180619]; SLC1A5 (BioGRID) [PMID 29180619]; SLC22A18 (BioGRID) [PMID 29180619]; SLC25A3 (BioGRID) [PMID 29180619]; SLC25A5 (BioGRID) [PMID 29180619]; SLC27A1 (BioGRID) [PMID 29180619].
RNF4 interacts with SLC27A4 (BioGRID) [PMID 29180619]; SLC29A1 (BioGRID) [PMID 29180619]; SLC2A1 (BioGRID) [PMID 29180619]; SLC30A1 (BioGRID) [PMID 29180619]; SLC30A7 (BioGRID) [PMID 29180619]; SLC30A9 (BioGRID) [PMID 29180619]; SLC35E1 (BioGRID) [PMID 29180619]; SLC39A10 (BioGRID) [PMID 29180619]; SLC39A11 (BioGRID) [PMID 29180619]; SLC39A14 (BioGRID) [PMID 29180619]; SLC39A6 (BioGRID) [PMID 29180619]; SLC39A7 (BioGRID) [PMID 29180619]; SLC3A2 (BioGRID) [PMID 29180619]; SLC4A7 (BioGRID) [PMID 29180619]; SLC5A6 (BioGRID) [PMID 29180619]; SLC7A1 (BioGRID) [PMID 29180619]; SLC7A11 (BioGRID) [PMID 29180619]; SLC7A5 (BioGRID) [PMID 29180619]; SLFN5 (BioGRID) [PMID 29180619]; SLPI (BioGRID) [PMID 29180619]; SLX4 (BioGRID) [PMID 29180619]; SMARCA5 (BioGRID) [PMID 32521226]; SMARCC1 (BioGRID) [PMID 29180619]; SMARCC2 (BioGRID) [PMID 29180619]; SMC5 (BioGRID) [PMID 29180619].
RNF4 interacts with SMC6 (BioGRID) [PMID 29180619]; SMPD4 (BioGRID) [PMID 29180619]; SNAPC5 (IntAct/BioGRID) [PMID 32296183]; SNIP1 (BioGRID) [PMID 29180619]; SNRNP200 (BioGRID) [PMID 29180619]; SNRPD3 (BioGRID) [PMID 32521226]; SOAT1 (BioGRID) [PMID 29180619]; SOD1 (BioGRID) [PMID 29180619]; SOD2 (BioGRID) [PMID 29180619]; SOWAHC (BioGRID) [PMID 29180619]; SOX5 (IntAct/BioGRID) [PMID 32296183]; SP1 (BioGRID) [PMID 10617653, 21983342, 26511642, 34550526, 35124373]; SP100 (BioGRID) [PMID 29180619]; SP140L (BioGRID) [PMID 29180619]; SPCS1 (BioGRID) [PMID 29180619]; SPCS2 (BioGRID) [PMID 29180619]; SPCS3 (BioGRID) [PMID 29180619]; SPTBN1 (BioGRID) [PMID 29180619, 32521226]; SPTLC1 (BioGRID) [PMID 29180619]; SQLE (BioGRID) [PMID 29180619]; SQSTM1 (BioGRID) [PMID 29180619, 35236966]; SREBF1 (BioGRID) [PMID 29180619]; SRPK2 (IntAct/BioGRID) [PMID 23602568]; SRPRB (BioGRID) [PMID 29180619]; SRRM2 (BioGRID) [PMID 29180619].
RNF4 interacts with SSNA1 (IntAct/BioGRID) [PMID 32296183]; SSR3 (BioGRID) [PMID 29180619]; SSR4 (BioGRID) [PMID 29180619]; STAT1 (BioGRID) [PMID 29180619]; STAT3 (BioGRID) [PMID 29180619]; STEAP3 (BioGRID) [PMID 29180619]; STIM1 (BioGRID) [PMID 29180619]; STOM (BioGRID) [PMID 29180619]; STRIP1 (BioGRID) [PMID 29180619]; STT3A (BioGRID) [PMID 29180619]; STT3B (BioGRID) [PMID 29180619]; STX12 (BioGRID) [PMID 29180619]; STX16 (BioGRID) [PMID 29180619]; STX18 (BioGRID) [PMID 29180619]; STX1A (IntAct/BioGRID) [PMID 32296183]; STX2 (IntAct/BioGRID) [PMID 32296183]; STX3 (BioGRID) [PMID 29180619]; STX4 (IntAct/BioGRID) [PMID 29180619, 32296183]; STX5 (BioGRID) [PMID 29180619]; STX7 (BioGRID) [PMID 29180619]; STX8 (BioGRID) [PMID 29180619]; SUMO1 (IntAct/BioGRID) [PMID 15707587, 23086935, 24151981, 24844634, 24907272, 29180619 and 2 more]; SUMO2 (BioGRID) [PMID 18408734, 20943951, 21252943, 22661230, 23086935, 23530056 and 13 more]; SUMO3 (BioGRID) [PMID 29180619, 32521226]; SUN1 (BioGRID) [PMID 29180619].
RNF4 interacts with SUN2 (BioGRID) [PMID 29180619]; SURF4 (BioGRID) [PMID 29180619]; SV2A (BioGRID) [PMID 29180619]; SYMPK (BioGRID) [PMID 29180619]; SYNGAP1 (BioGRID) [PMID 29180619]; SYVN1 (BioGRID) [PMID 29180619]; TAB2 (BioGRID) [PMID 26299341, 29180619]; TAB3 (BioGRID) [PMID 26299341]; TAF2 (BioGRID) [PMID 29180619]; TAP1 (BioGRID) [PMID 29180619]; TAP2 (BioGRID) [PMID 29180619]; TARDBP (BioGRID) [PMID 24882209, 32521226]; TBC1D10B (BioGRID) [PMID 29180619]; TBC1D15 (BioGRID) [PMID 29180619]; TBC1D20 (BioGRID) [PMID 29180619]; TBC1D23 (BioGRID) [PMID 29180619]; TBC1D24 (BioGRID) [PMID 29180619]; TBC1D4 (BioGRID) [PMID 29180619]; TBC1D5 (BioGRID) [PMID 29180619]; TBCD (BioGRID) [PMID 29180619]; TBL3 (BioGRID) [PMID 29180619]; TBP (BioGRID/HPRD) [PMID 9710597, 11696545]; TBRG4 (BioGRID) [PMID 29180619]; TCF20 (BioGRID/HPRD) [PMID 10849425, 29180619]; TCF7L2 (BioGRID) [PMID 29180619].
RNF4 interacts with TCOF1 (BioGRID) [PMID 29180619]; TDG (BioGRID) [PMID 20696907]; TDP2 (BioGRID) [PMID 29180619]; TECR (BioGRID) [PMID 29180619]; TENT4B (BioGRID) [PMID 29180619]; TERF2 (BioGRID) [PMID 26450775]; TEX10 (BioGRID) [PMID 29180619]; TEX264 (BioGRID) [PMID 29180619]; TFG (IntAct/BioGRID) [PMID 32296183]; TFIP11 (BioGRID) [PMID 29180619]; TFRC (BioGRID) [PMID 29180619]; THAP1 (IntAct/BioGRID) [PMID 32296183]; THAP12 (BioGRID) [PMID 29180619]; THEM6 (BioGRID) [PMID 29180619]; THOC2 (BioGRID) [PMID 29180619]; THRAP3 (BioGRID) [PMID 29180619]; TIMELESS (BioGRID) [PMID 29180619]; TIMM21 (BioGRID) [PMID 29180619]; TJP1 (BioGRID) [PMID 29180619]; TM9SF3 (BioGRID) [PMID 29180619]; TM9SF4 (BioGRID) [PMID 29180619]; TMCO1 (BioGRID) [PMID 29180619]; TMED10 (BioGRID) [PMID 29180619]; TMED9 (BioGRID) [PMID 29180619]; TMEM106B (BioGRID) [PMID 29180619].
RNF4 interacts with TMEM109 (BioGRID) [PMID 29180619]; TMEM129 (BioGRID) [PMID 29180619]; TMEM132A (BioGRID) [PMID 29180619]; TMEM165 (BioGRID) [PMID 29180619]; TMEM167A (BioGRID) [PMID 29180619]; TMEM201 (BioGRID) [PMID 29180619]; TMEM205 (BioGRID) [PMID 29180619]; TMEM209 (BioGRID) [PMID 29180619]; TMEM214 (BioGRID) [PMID 29180619]; TMEM237 (BioGRID) [PMID 29180619]; TMEM30A (BioGRID) [PMID 29180619]; TMEM33 (BioGRID) [PMID 29180619]; TMEM38B (BioGRID) [PMID 29180619]; TMEM41B (BioGRID) [PMID 29180619]; TMEM43 (BioGRID) [PMID 29180619]; TMEM65 (BioGRID) [PMID 29180619]; TMEM9 (BioGRID) [PMID 29180619]; TMEM97 (BioGRID) [PMID 29180619]; TMPO (BioGRID) [PMID 29180619]; TMT1A (BioGRID) [PMID 29180619]; TMT1B (BioGRID) [PMID 29180619]; TMTC3 (BioGRID) [PMID 29180619]; TMUB1 (BioGRID) [PMID 29180619]; TMUB2 (BioGRID) [PMID 29180619]; TMX1 (BioGRID) [PMID 29180619].
RNF4 interacts with TMX2 (BioGRID) [PMID 29180619]; TMX3 (BioGRID) [PMID 29180619]; TMX4 (BioGRID) [PMID 29180619]; TNFRSF10B (BioGRID) [PMID 29180619]; TNKS (BioGRID) [PMID 29180619]; TNPO1 (BioGRID) [PMID 29180619]; TNPO3 (BioGRID) [PMID 29180619]; TOP1 (BioGRID) [PMID 29180619, 33188014]; TOP2A (BioGRID) [PMID 29180619, 32521226, 33188014]; TOP2B (BioGRID) [PMID 29180619, 33188014]; TOPORS (BioGRID) [PMID 29180619]; TP53BP1 (BioGRID) [PMID 29180619]; TP53I11 (BioGRID) [PMID 29180619]; TPBG (BioGRID) [PMID 29180619]; TPI1 (BioGRID) [PMID 29180619]; TRA2A (BioGRID) [PMID 29180619]; TRAF2 (IntAct/BioGRID) [PMID 32296183]; TRAF3 (IntAct/BioGRID) [PMID 32296183]; TRAF4 (IntAct/BioGRID) [PMID 32296183]; TRAF5 (IntAct/BioGRID) [PMID 32296183]; TRAF7 (BioGRID) [PMID 33961781]; TRAIP (IntAct/BioGRID) [PMID 22493164]; TRIM25 (BioGRID) [PMID 29117863]; TRIM28 (BioGRID) [PMID 21252943, 24907272, 29180619]; TRIM38 (IntAct/BioGRID) [PMID 32296183].
RNF4 interacts with TRIM54 (IntAct/BioGRID) [PMID 32296183]; TRIP13 (IntAct/BioGRID) [PMID 32296183]; TRIP6 (BioGRID) [PMID 32521226]; TRPS1 (IntAct/BioGRID/HPRD) [PMID 12885770]; TSC22D1 (BioGRID) [PMID 29180619]; TSN (BioGRID) [PMID 29180619]; TSPAN9 (BioGRID) [PMID 29180619]; TSPO (BioGRID) [PMID 29180619]; TSR3 (BioGRID) [PMID 33961781]; TTYH3 (BioGRID) [PMID 29180619]; TUBA8 (BioGRID) [PMID 32296183]; TUFM (BioGRID) [PMID 29180619]; TUSC3 (BioGRID) [PMID 29180619]; TWSG1 (BioGRID) [PMID 29180619]; TXNDC12 (BioGRID) [PMID 29180619]; TXNDC15 (BioGRID) [PMID 29180619]; TXNDC5 (BioGRID) [PMID 29180619]; UBA1 (IntAct) [PMID 25260751]; UBAC2 (BioGRID) [PMID 29180619]; UBAP2 (BioGRID) [PMID 29180619]; UBC (BioGRID) [PMID 24714598, 26148049, 32733036]; UBE2A (BioGRID) [PMID 27678051]; UBE2B (BioGRID) [PMID 27678051]; UBE2D1 (IntAct/BioGRID) [PMID 18408734, 19549727, 19690564, 21857666, 23504328, 23560854 and 8 more]; UBE2D2 (IntAct/BioGRID) [PMID 19549727, 19690564, 23530056, 23560854, 25960396, 27678051 and 2 more].
RNF4 interacts with UBE2D3 (IntAct/BioGRID) [PMID 19549727, 19690564, 23530056, 23560854, 27678051, 32360601 and 2 more]; UBE2D4 (IntAct/BioGRID) [PMID 19549727, 19690564, 23560854]; UBE2E1 (IntAct/BioGRID) [PMID 19549727, 25960396, 30282802]; UBE2E2 (IntAct/BioGRID) [PMID 19549727, 25960396]; UBE2E3 (IntAct/BioGRID) [PMID 19549727, 25960396]; UBE2H (IntAct/BioGRID) [PMID 19549727]; UBE2I (IntAct/BioGRID) [PMID 19549727, 20936779, 29180619, 32296183]; UBE2K (BioGRID) [PMID 19549727]; UBE2L6 (BioGRID) [PMID 19690564]; UBE2N (IntAct/BioGRID) [PMID 25260751, 26148049, 29642013]; UBE2T (BioGRID) [PMID 19690564]; UBE2V1 (IntAct) [PMID 25260751]; UBE2W (IntAct/BioGRID) [PMID 19549727, 19690564, 23560854, 34326324]; UBE4A (BioGRID) [PMID 29180619]; UBE4B (BioGRID) [PMID 29180619]; UBIAD1 (BioGRID) [PMID 29180619]; UBQLN1 (IntAct/BioGRID) [PMID 32296183]; UBQLN2 (IntAct/BioGRID) [PMID 32296183]; UBTD2 (IntAct/BioGRID) [PMID 32296183]; UCHL1 (BioGRID) [PMID 34326324]; UCHL5 (BioGRID) [PMID 34326324]; UEVLD (IntAct/BioGRID) [PMID 19549727]; UGT8 (BioGRID) [PMID 29180619]; UHRF1 (BioGRID) [PMID 21252943]; UIMC1 (BioGRID) [PMID 29180619].
RNF4 interacts with UQCC1 (BioGRID) [PMID 29180619]; URB2 (BioGRID) [PMID 29180619]; USE1 (BioGRID) [PMID 29180619]; USO1 (BioGRID) [PMID 29180619]; USP11 (BioGRID) [PMID 25969536]; USP13 (BioGRID) [PMID 29180619]; USP3 (BioGRID) [PMID 29180619]; USP34 (BioGRID) [PMID 29180619]; USP42 (BioGRID) [PMID 29180619]; USP6NL (BioGRID) [PMID 29180619]; UTP18 (BioGRID) [PMID 29180619]; UTP4 (BioGRID) [PMID 29180619]; VAMP3 (BioGRID) [PMID 29180619]; VAMP7 (BioGRID) [PMID 29180619]; VAPA (BioGRID) [PMID 29180619]; VAPB (BioGRID) [PMID 29180619]; VAT1 (BioGRID) [PMID 29180619]; VCP (BioGRID) [PMID 29180619]; VDAC2 (BioGRID) [PMID 29180619]; VENTX (IntAct/BioGRID) [PMID 32296183]; VEZF1 (BioGRID) [PMID 29180619]; VGLL2 (BioGRID) [PMID 29180619]; VGLL3 (BioGRID) [PMID 29180619]; VIM (BioGRID) [PMID 29180619, 32521226]; VIRMA (BioGRID) [PMID 29180619].
RNF4 interacts with VMA21 (BioGRID) [PMID 29180619]; VMP1 (BioGRID) [PMID 29180619]; VPS35 (BioGRID) [PMID 29180619, 32521226]; VPS35L (BioGRID) [PMID 29180619]; VPS52 (BioGRID) [PMID 29180619]; VRK2 (BioGRID) [PMID 29180619]; VTI1A (BioGRID) [PMID 29180619]; VTI1B (BioGRID) [PMID 29180619]; WAC (BioGRID) [PMID 29180619]; WASHC4 (BioGRID) [PMID 29180619]; WASHC5 (BioGRID) [PMID 29180619]; WDR1 (BioGRID) [PMID 29180619]; WDR18 (BioGRID) [PMID 29180619]; WDR3 (BioGRID) [PMID 29180619]; WDR33 (BioGRID) [PMID 29180619]; WDR36 (BioGRID) [PMID 29180619]; WDR74 (BioGRID) [PMID 29180619]; WFS1 (BioGRID) [PMID 29180619]; XPC (BioGRID) [PMID 29180619]; XPO1 (BioGRID) [PMID 29180619]; XPO5 (BioGRID) [PMID 29180619]; XPO7 (BioGRID) [PMID 29180619]; XPOT (BioGRID) [PMID 29180619]; XRCC5 (BioGRID) [PMID 29180619]; YAP1 (BioGRID) [PMID 31393050].
RNF4 interacts with YBX1 (BioGRID) [PMID 29180619]; YEATS2 (BioGRID) [PMID 33961781]; YIF1A (BioGRID) [PMID 29180619]; YIF1B (BioGRID) [PMID 29180619]; YIPF3 (BioGRID) [PMID 29180619]; YTHDC1 (BioGRID) [PMID 29180619]; YY1 (BioGRID) [PMID 29180619]; YY2 (BioGRID) [PMID 29180619]; ZBTB26 (IntAct/BioGRID) [PMID 32296183]; ZBTB33 (BioGRID) [PMID 29180619]; ZBTB34 (IntAct/BioGRID) [PMID 32296183]; ZBTB6 (IntAct/BioGRID) [PMID 32296183]; ZC3H10 (IntAct/BioGRID) [PMID 32296183]; ZCCHC17 (IntAct/BioGRID) [PMID 32296183]; ZCCHC7 (BioGRID) [PMID 29180619]; ZDHHC5 (BioGRID) [PMID 29180619]; ZEB1 (BioGRID) [PMID 29180619]; ZFC3H1 (BioGRID) [PMID 29180619]; ZFP37 (BioGRID) [PMID 29180619]; ZFP42 (IntAct/BioGRID) [PMID 32296183]; ZFP62 (BioGRID) [PMID 29180619]; ZFP82 (BioGRID) [PMID 29180619]; ZFP90 (BioGRID) [PMID 29180619]; ZFPL1 (BioGRID) [PMID 29180619]; ZIC3 (BioGRID) [PMID 29180619].
RNF4 interacts with ZKSCAN1 (BioGRID) [PMID 29180619]; ZKSCAN8 (BioGRID) [PMID 29180619]; ZMPSTE24 (BioGRID) [PMID 29180619]; ZMYM1 (BioGRID) [PMID 29180619]; ZMYM2 (BioGRID) [PMID 29180619]; ZMYM3 (BioGRID) [PMID 29180619]; ZMYM4 (BioGRID) [PMID 29180619]; ZMYND11 (BioGRID) [PMID 29180619]; ZNF106 (BioGRID) [PMID 29180619]; ZNF12 (BioGRID) [PMID 29180619]; ZNF142 (BioGRID) [PMID 29180619]; ZNF143 (BioGRID) [PMID 29180619]; ZNF146 (BioGRID) [PMID 29180619]; ZNF16 (BioGRID) [PMID 29180619]; ZNF160 (BioGRID) [PMID 29180619]; ZNF184 (BioGRID) [PMID 29180619]; ZNF189 (BioGRID) [PMID 29180619]; ZNF205 (BioGRID) [PMID 29180619]; ZNF22 (BioGRID) [PMID 29180619]; ZNF227 (BioGRID) [PMID 29180619]; ZNF239 (BioGRID) [PMID 29180619]; ZNF24 (BioGRID) [PMID 29180619]; ZNF250 (BioGRID) [PMID 29180619]; ZNF260 (BioGRID) [PMID 29180619]; ZNF263 (BioGRID) [PMID 29180619].
RNF4 interacts with ZNF275 (IntAct/BioGRID) [PMID 29180619, 32296183]; ZNF28 (BioGRID) [PMID 29180619]; ZNF280C (BioGRID) [PMID 29180619]; ZNF281 (BioGRID) [PMID 29180619]; ZNF283 (BioGRID) [PMID 29180619]; ZNF286A (BioGRID) [PMID 29180619]; ZNF316 (BioGRID) [PMID 29180619]; ZNF317 (BioGRID) [PMID 29180619]; ZNF319 (IntAct/BioGRID) [PMID 29180619, 32296183]; ZNF320 (BioGRID) [PMID 29180619]; ZNF322 (BioGRID) [PMID 29180619]; ZNF326 (BioGRID) [PMID 32521226]; ZNF329 (BioGRID) [PMID 29180619]; ZNF362 (BioGRID) [PMID 29180619]; ZNF384 (BioGRID) [PMID 29180619]; ZNF407 (BioGRID) [PMID 29180619]; ZNF417 (BioGRID) [PMID 29180619]; ZNF420 (BioGRID) [PMID 29180619]; ZNF436 (BioGRID) [PMID 29180619]; ZNF451 (BioGRID) [PMID 29180619]; ZNF460 (BioGRID) [PMID 29180619]; ZNF462 (BioGRID) [PMID 29180619]; ZNF467 (BioGRID) [PMID 29180619]; ZNF468 (BioGRID) [PMID 29180619]; ZNF473 (BioGRID) [PMID 29180619].
RNF4 interacts with ZNF485 (BioGRID) [PMID 29180619]; ZNF502 (BioGRID) [PMID 29180619]; ZNF512 (BioGRID) [PMID 29180619]; ZNF518A (BioGRID) [PMID 29180619]; ZNF525 (BioGRID) [PMID 29180619]; ZNF532 (BioGRID) [PMID 29180619]; ZNF551 (BioGRID) [PMID 29180619]; ZNF566 (BioGRID) [PMID 29180619]; ZNF574 (BioGRID) [PMID 29180619]; ZNF581 (BioGRID) [PMID 29180619]; ZNF587B (BioGRID) [PMID 29180619]; ZNF597 (BioGRID) [PMID 29180619]; ZNF608 (BioGRID) [PMID 29180619]; ZNF609 (BioGRID) [PMID 29180619]; ZNF618 (BioGRID) [PMID 33961781]; ZNF629 (BioGRID) [PMID 29180619]; ZNF644 (BioGRID) [PMID 29180619]; ZNF646 (BioGRID) [PMID 29180619]; ZNF652 (BioGRID) [PMID 29180619]; ZNF655 (BioGRID) [PMID 29180619]; ZNF658 (BioGRID) [PMID 29180619]; ZNF664 (BioGRID) [PMID 29180619]; ZNF668 (BioGRID) [PMID 29180619]; ZNF687 (BioGRID) [PMID 29180619]; ZNF691 (BioGRID) [PMID 29180619].
RNF4 interacts with ZNF696 (IntAct/BioGRID) [PMID 29180619, 32296183]; ZNF697 (BioGRID) [PMID 29180619]; ZNF70 (BioGRID) [PMID 29180619]; ZNF707 (BioGRID) [PMID 29180619]; ZNF711 (BioGRID) [PMID 29180619]; ZNF740 (BioGRID) [PMID 29180619]; ZNF746 (BioGRID) [PMID 32197837]; ZNF765 (BioGRID) [PMID 29180619]; ZNF768 (BioGRID) [PMID 29180619]; ZNF771 (BioGRID) [PMID 29180619]; ZNF773 (BioGRID) [PMID 29180619]; ZNF792 (IntAct/BioGRID) [PMID 32296183]; ZNF800 (BioGRID) [PMID 29180619]; ZNF808 (BioGRID) [PMID 29180619]; ZNF813 (BioGRID) [PMID 29180619]; ZNF845 (BioGRID) [PMID 29180619]; ZNF850 (BioGRID) [PMID 29180619]; ZNRD2 (IntAct/BioGRID) [PMID 32296183]; ZSCAN12 (BioGRID) [PMID 29180619]; ZSCAN26 (BioGRID) [PMID 29180619]; ZZZ3 (BioGRID) [PMID 33961781].